male meiotic nuclear division
Bos taurus, Gene Ontology annotations

A cell cycle process by which the cell nucleus divides as part of a meiotic cell cycle in the male germline.

Identifier: GO:0007140
Parent terms: is a meiotic nuclear division; part of male gamete generation
Child terms with annotated genes: male meiosis chromosome segregation (2); male meiosis cytokinesis (1); male meiosis I (13)
Aspect: biological process
Evidence codes: IBA biological aspect of ancestor; IEA electronic annotation; ISS sequence or structural similarity

Genes annotated directly (6):
- MAEL (maelstrom spermatogenic transposon silencer): involved in, IBA
- ASZ1 (ankyrin repeat, SAM and basic leucine zipper domain containing 1): involved in, IEA; ISS
- TEX15 (testis expressed 15, meiosis and synapsis associated): involved in, IEA; IBA
- DDX4 (DEAD-box helicase 4): involved in, ISS
- KCTD19 (potassium channel tetramerization domain containing 19): involved in, ISS
- TEX14 (testis expressed 14, intercellular bridge forming factor): involved in, IEA; ISS; IBA

Genes annotated directly: involved in, IEA (8):
- ZNF541 (zinc finger protein 541)
- FIGNL1 (fidgetin like 1)
- A0ACM8Q8X2
- HSF5 (heat shock transcription factor 5)
- RBM46 (RNA binding motif protein 46)
- TESMIN (testis expressed metallothionein like protein)
- BRDT (bromodomain testis associated)
- TDRD9 (tudor domain containing 9)

Further genes annotated to more specific terms (13):
BRCA2, BTBD18, DNMT3L, FOXJ2, HSF2BP, M1AP, MEIOC, RPL10, RPL10L, SHCBP1L, SLC25A31, TEX11, ZSCAN21
